GO term: regulation of microtubule-based process
Species: Gallus gallus
Database: Gene Ontology annotations
Description: Any process that modulates the frequency, rate or extent of any cellular process that depends upon or alters the microtubule cytoskeleton.
Identifier: GO:0032886
Parent terms: is a regulation of cellular process
Regulates: regulates microtubule-based process
Child terms with annotated genes: regulation of spindle elongation (1); regulation of centrosome cycle (37); regulation of microtubule-based movement (27); regulation of microtubule cytoskeleton organization (95)
Aspect: biological process
Evidence codes: IBA biological aspect of ancestor; IEA electronic annotation

Genes annotated directly (5):
- APC (APC, WNT signaling pathway regulator): involved in, IEA
- ERBB2 (erb-b2 receptor tyrosine kinase 2): involved in, IEA
- KLHL42 (kelch like family member 42): involved in, IBA; IEA
- MACF1 (microtubule-actin crosslinking factor 1): involved in, IBA; IEA
- MAP10 (microtubule associated protein 10): involved in, IEA

Further genes annotated to more specific terms (148):
- CIB1 (calcium and integrin binding family member 1)
- KAT2A (lysine acetyltransferase 2A)
- CDK5RAP2 (CDK5 regulatory subunit associated protein 2)
- SPAST (spastin)
- CCNF (cyclin F)
- PAFAH1B1 (platelet activating factor acetylhydrolase 1b regulatory subunit 1)
- CFAP43 (cilia and flagella associated protein 43)
- SAXO6 (stabilizer of axonemal microtubules 6)
- CCSAP (centriole, cilia and spindle associated protein)
- CHMP5 (charged multivesicular body protein 5)
- CFAP69 (cilia and flagella associated protein 69)
- GRK2 (G protein-coupled receptor kinase 2)
- FNTB (farnesyltransferase, CAAX box, beta)
- STIL (SCL/TAL1 interrupting locus)
- TACC3 (transforming acidic coiled-coil containing protein 3)
- DNAAF1 (dynein axonemal assembly factor 1)
- SIRT1 (sirtuin 1)
- EML3 (EMAP like 3)
- GIT1 (G protein-coupled receptor kinase interacting ArfGAP 1)
- MAP2 (microtubule associated protein 2)
- STMN3 (stathmin 3)
- CDK2AP2 (cyclin dependent kinase 2 associated protein 2)
- CLASP1 (cytoplasmic linker associated protein 1)
- HNRNPU (heterogeneous nuclear ribonucleoprotein U)
- C21orf59 (C21orf59 homolog)
- BORCS5 (BLOC-1 related complex subunit 5)
- APC2 (APC2, WNT signaling pathway regulator)
- TTC21B (tetratricopeptide repeat domain 21B)
- SASS6 (SAS-6 centriolar assembly protein)
- CFAP206 (cilia and flagella associated protein 206)
- CAMSAP1 (calmodulin regulated spectrin associated protein 1)
- INPP5J (inositol polyphosphate-5-phosphatase J)
- PLK2 (polo like kinase 2)
- RUFY4 (RUN and FYVE domain containing 4)
- CHMP1B (charged multivesicular body protein 1B)
- NUMA1 (nuclear mitotic apparatus protein 1)
- TAOK1 (TAO kinase 1)
- KIF9 (kinesin family member 9)
- MAPK15 (mitogen-activated protein kinase 15)
- GAS2L2 (growth arrest specific 2 like 2)
- CKAP2 (cytoskeleton associated protein 2)
- SLAIN2 (SLAIN motif family member 2)
- MAP4 (microtubule associated protein 4)
- MAP1S (microtubule associated protein 1S)
- TPX2 (TPX2, microtubule nucleation factor)
- TPR (translocated promoter region, nuclear basket protein)
- MAPRE3 (microtubule associated protein RP/EB family member 3)
- TBCD (tubulin folding cofactor D)
- GNAI1 (G protein subunit alpha i1)
- PLK1 (polo like kinase 1)
- MKKS (MKKS centrosomal shuttling protein)
- DIXDC1 (DIX domain containing 1)
- FES (FES proto-oncogene, tyrosine kinase)
- LOC107051263 (fibronectin type III and SPRY domain-containing protein 1-like)
- PAK1 (p21 (RAC1) activated kinase 1)
- CCDC65 (coiled-coil domain containing 65)
- ATXN7 (ataxin 7)
- NME7 (NME/NM23 family member 7)
- BORA (bora, aurora kinase A activator)
- TUBB2B (tubulin beta 2B class IIb)
- CEP120 (centrosomal protein 120)
- CENPJ (centromere protein J)
- STMN2 (stathmin 2)
- FBXW5 (F-box and WD repeat domain containing 5)
- CEP131 (centrosomal protein 131)
- TPPP2 (tubulin polymerization promoting protein family member 2)
- TMEM67 (transmembrane protein 67)
- SKA1 (spindle and kinetochore associated complex subunit 1)
- CEP97 (centrosomal protein 97)
- FAM179B (family with sequence similarity 179 member B)
- BMERB1 (bMERB domain containing 1)
- VPS4B (vacuolar protein sorting 4 homolog B)
- LOC100859468 (SLAIN motif-containing protein-like)
- CCDC84 (coiled-coil domain containing 84)
- RBM14 (RNA binding motif protein 14)
- BICD2 (BICD cargo adaptor 2)
- BICD1 (BICD cargo adaptor 1)
- CLIP1 (CAP-Gly domain containing linker protein 1)
- NPM1 (nucleophosmin)
- EPHA3 (EPH receptor A3)
- EFNA5 (ephrin A5)
- NAV3 (neuron navigator 3)
- RPGR (retinitis pigmentosa GTPase regulator)
- LAMP1 (lysosomal associated membrane protein 1)
- TTBK2 (tau tubulin kinase 2)
- ALMS1 (ALMS1, centrosome and basal body associated protein)
- CHMP2A (charged multivesicular body protein 2A)
- KAT2B (lysine acetyltransferase 2B)
- NAT9 (N-acetyltransferase 9 (putative))
- HDGFRP3 (hepatoma-derived growth factor, related protein 3)
- GBA2 (glucosylceramidase beta 2)
- PRKAA2 (protein kinase AMP-activated catalytic subunit alpha 2)
- NUP62CL (nucleoporin 62 C-terminal like)
- PRUNE1 (prune exopolyphosphatase 1)
- FGF13 (fibroblast growth factor 13)
- TRAF3IP1 (ubiquitin specific peptidase 40)
- MAP1A (microtubule associated protein 1A)
- TCTEX1D2 (Tctex1 domain containing 2)
- CLASP2 (cytoplasmic linker associated protein 2)
- DYNC1H1 (dynein cytoplasmic 1 heavy chain 1)
- LOC121108481 (spindle and kinetochore-associated protein 1-like)
- CHMP4C (charged multivesicular body protein 4C)
- CEP70 (centrosomal protein 70)
- CYLD (CYLD lysine 63 deubiquitinase)
- DRG1 (developmentally regulated GTP binding protein 1)
- ARHGEF2 (Rho/Rac guanine nucleotide exchange factor 2)
- CFAP20 (cilia and flagella associated protein 20)
- SLAIN1 (SLAIN motif family member 1)
- SPICE1 (spindle and centriole associated protein 1)
- TRIM36 (tripartite motif containing 36)
- AKAP9 (A-kinase anchoring protein 9)
- CHMP3 (charged multivesicular body protein 3)
- DCTN1 (dynactin subunit 1)
- MAPT (microtubule associated protein tau)
- GEN1 (GEN1, Holliday junction 5' flap endonuclease)
- STK11 (serine/threonine kinase 11)
- BBS4 (Bardet-Biedl syndrome 4)
- MAP1B (microtubule associated protein 1B)
- ROCK2 (Rho associated coiled-coil containing protein kinase 2)
- PKHD1 (polycystic kidney and hepatic disease 1 (autosomal recessive))
- FAM107A (family with sequence similarity 107 member A)
- MAPRE1 (microtubule associated protein RP/EB family member 1)
- CHORDC1 (cysteine and histidine rich domain containing 1)
- PRDM14 (PR/SET domain 14)
- MAPRE2 (microtubule associated protein RP/EB family member 2)
- CHMP2B (charged multivesicular body protein 2B)
- XRCC3 (X-ray repair cross complementing 3)
- POC1B (POC1 centriolar protein B)
- CLTC (clathrin heavy chain)
- CEP76 (centrosomal protein 76)
- SKA3 (spindle and kinetochore associated complex subunit 3)
- CAMSAP2 (calmodulin regulated spectrin associated protein family member 2)
- FNTA (farnesyltransferase, CAAX box, alpha)
- CCDC40 (coiled-coil domain containing 40)
- CEP295 (centrosomal protein 295)
- DRC1 (dynein regulatory complex subunit 1)
- MAP6 (microtubule associated protein 6)
- TRIM37 (tripartite motif containing 37)
- KIF21A (kinesin family member 21A)
- ABL1 (ABL proto-oncogene 1, non-receptor tyrosine kinase)
- RCC1 (regulator of chromosome condensation 1)
- NAT10 (N-acetyltransferase 10)
- STMN1 (stathmin 1)
- CDH5 (cadherin 5)
- CHMP7 (charged multivesicular body protein 7)
- RAE1 (ribonucleic acid export 1)
- SENP6 (SUMO1/sentrin specific peptidase 6)
- STMN4 (stathmin 4)
